nephric duct of male
Mus musculus, Alliance of Genome Resources curated wild-type expression

The nephric duct of male (nd) (syn: mesonephric duct of male, Wolffian duct of male) (TS:20-TS:23). Paired epithelial ducts which develop early in development in the cranial/anterior intermediate mesoderm and extend caudally down the rostro-caudal axis of the embryo to terminate at the urogenital sinus/pelvic urethra. Part of the reproductive system from TS:20. Develops from the nephric duct (TS:19), and is located in mesonephros (anterior) and then at its caudal end (posterior), connects to the dorsal, anterior urogenital sinus (caudal urogenital sinus) at the urogenital sinus ridge. Marked by Cdh1, Pax2 (also seen in the paramesonephric duct) and Hoxb7 (specific to the nephric duct). From TS:20-TS:23, is comprised of epithelium of nephric duct of male and mesenchyme of nephric duct of male (the mesenchyme surrounding the epithelial duct). In males, the nephric duct of male becomes seminal vesicle, ductus deferens and epididymis from TS:24.

Identifier: EMAPA:35591
Parent terms: is a nephric duct; part of male reproductive system
Child terms with annotated genes: nephric duct of male, mesonephric portion (161); nephric duct of male, rest of (92); mesenchyme of nephric duct of male (54); epithelium of nephric duct of male (41)
Aspect: anatomical structure

Genes expressed here (130):
- Hoxd13 (homeobox D13): (TS23, RT-PCR) PMID:10210434
- Ddx17 (DEAD box helicase 17): (TS23, RNA in situ) PMID:21267068
- Rab11fip2 (RAB11 family interacting protein 2 (class I)): (TS23, RNA in situ) PMID:21267068
- Notch2 (notch 2): (TS21, RNA in situ) PMID:18801836
- Slc26a7 (solute carrier family 26, member 7): (TS23, RNA in situ) PMID:21267068
- Tspan13 (tetraspanin 13): (TS23, RNA in situ) PMID:21267068
- Col9a3 (collagen, type IX, alpha 3): (TS22, RT-PCR) PMID:15533830; (TS21, RT-PCR) PMID:15533830
- Anxa11 (annexin A11): (TS20, RNA in situ) PMID:16127703
- Tbx3 (T-box 3): (TS21, RNA in situ) PMID:22223620
- Star (steroidogenic acute regulatory protein): (TS22, RT-PCR) PMID:15533830; (TS21, RT-PCR) PMID:15533830
- Sned1 (sushi, nidogen and EGF-like domains 1): (TS23, RNA in situ) PMID:21267068
- Zfpm2 (zinc finger protein, multitype 2): (TS21, RT-PCR) PMID:15533830; (TS22, RT-PCR) PMID:15533830
- Prss8 (serine protease 8 (prostasin)): (TS23, RNA in situ) PMID:21267068
- Ca3 (carbonic anhydrase 3): (TS23, RNA in situ) PMID:21267068
- Foxc2 (forkhead box C2): (TS23, RNA in situ) PMID:21267068
- Col4a1 (collagen, type IV, alpha 1): (TS20, immunohistochemistry) PMID:37335379; (TS23, immunohistochemistry) PMID:37335379
- Six4 (sine oculis-related homeobox 4): (TS23, RNA in situ)
- Spint2 (serine protease inhibitor, Kunitz type 2): (TS23, RNA in situ) PMID:21267068
- Mc2r (melanocortin 2 receptor): (TS21, RT-PCR) PMID:15533830; (TS22, RT-PCR) PMID:15533830
- Tacstd2 (tumor-associated calcium signal transducer 2): (TS23, RNA in situ) PMID:21267068
- Lhx1 (LIM homeobox protein 1): (TS23, knock-in reporter) PMID:14695376
- Ret (ret proto-oncogene): (TS23, RNA in situ)
- Loricrin (loricrin cornified envelope precursor protein): (TS23, RNA in situ) PMID:21267068
- Nrip1 (nuclear receptor interacting protein 1): (TS23, RNA in situ) PMID:21267068
- Wnt9b (WNT family member 9B): (TS23, RNA in situ)
- Bspry (B-box and SPRY domain containing): (TS23, RNA in situ) PMID:21267068
- Bambi (BMP and activin membrane-bound inhibitor): (TS23, RNA in situ) PMID:21267068
- Kcnd2 (potassium voltage-gated channel, Shal-related family, member 2): (TS23, RNA in situ) PMID:21267068
- Wnt5a (WNT family member 5A): (TS22, RT-PCR) PMID:15533830; (TS21, RT-PCR) PMID:15533830
- Ror2 (receptor tyrosine kinase-like orphan receptor 2): (TS20, RNA in situ) PMID:24753105; (TS21, RNA in situ) PMID:24753105
- Cxcl12 (C-X-C motif chemokine ligand 12): (TS23, RNA in situ) PMID:21267068
- Emx2 (empty spiracles homeobox 2): (TS22, RT-PCR) PMID:15533830; (TS21, RT-PCR) PMID:15533830; 1 more
- Aard (alanine and arginine rich domain containing protein): (TS22, RT-PCR) PMID:15533830; (TS21, RT-PCR) PMID:15533830
- Mro (maestro): (TS21, RT-PCR) PMID:15533830; (TS22, RT-PCR) PMID:15533830
- Hoxd4 (homeobox D4): (TS23, RNA in situ) PMID:21267068
- Pdgfra (platelet derived growth factor receptor, alpha polypeptide): (TS21, RT-PCR) PMID:15533830; (TS22, RT-PCR) PMID:15533830
- Fermt1 (fermitin family member 1): (TS23, RNA in situ) PMID:21267068
- Hsd11b2 (hydroxysteroid 11-beta dehydrogenase 2): (TS23, RNA in situ) PMID:21267068
- Lama5 (laminin, alpha 5): (TS23, RNA in situ) PMID:21267068
- Col15a1 (collagen, type XV, alpha 1): (TS23, RNA in situ) PMID:21267068
- Scd3 (stearoyl-coenzyme A desaturase 3): (TS23, RNA in situ) PMID:21267068
- Ntrk1 (neurotrophic tyrosine kinase, receptor, type 1): (TS20, immunohistochemistry) PMID:10491653
- Ptgds (prostaglandin D2 synthase (brain)): (TS22, RT-PCR) PMID:15533830; (TS21, RT-PCR) PMID:15533830
- Dtna (dystrobrevin alpha): (TS22, RT-PCR) PMID:15533830; (TS21, RT-PCR) PMID:15533830
- Pdgfa (platelet derived growth factor, alpha): (TS21, RT-PCR) PMID:15533830; (TS22, RT-PCR) PMID:15533830
- H2-Oa (histocompatibility 2, O region alpha locus): (TS23, RNA in situ) PMID:21267068
- Wscd1 (WSC domain containing 1): (TS23, RNA in situ) PMID:21267068
- Vldlr (very low density lipoprotein receptor): (TS23, RNA in situ) PMID:21267068
- Tcf21 (transcription factor 21): (TS21, RT-PCR) PMID:15533830; (TS22, RT-PCR) PMID:15533830
- Plpp3 (phospholipid phosphatase 3): (TS23, RNA in situ) PMID:21267068
- Ptch1 (patched 1): (TS23, RNA in situ) PMID:21267068
- Mgst1 (microsomal glutathione S-transferase 1): (TS23, RNA in situ) PMID:21267068
- Nr0b1 (nuclear receptor subfamily 0, group B, member 1): (TS21, RT-PCR) PMID:15533830; (TS22, RT-PCR) PMID:15533830
- Cbln4 (cerebellin 4 precursor protein): (TS21, RT-PCR) PMID:15533830; (TS22, RT-PCR) PMID:15533830
- Cldn7 (claudin 7): (TS23, RNA in situ) PMID:21267068
- Sel1l3 (sel-1 suppressor of lin-12-like 3 (C. elegans)): (TS23, RNA in situ) PMID:21267068
- Cyp11a1 (cytochrome P450, family 11, subfamily a, polypeptide 1): (TS22, RT-PCR) PMID:15533830; (TS21, RT-PCR) PMID:15533830
- Pax2 (paired box 2): (TS21, immunohistochemistry) PMID:29100091; (TS22, immunohistochemistry) PMID:30067986; 2 more
- Prokr2 (prokineticin receptor 2): (TS22, RT-PCR) PMID:15533830; (TS21, RT-PCR) PMID:15533830
- Cdh16 (cadherin 16): (TS23, RNA in situ) PMID:21267068
- Slc43a2 (solute carrier family 43, member 2): (TS23, RNA in situ) PMID:21267068
- Pgr (progesterone receptor): (TS23, immunohistochemistry) PMID:37335379
- Nr5a1 (nuclear receptor subfamily 5, group A, member 1): (TS22, RT-PCR) PMID:15533830; (TS21, RT-PCR) PMID:15533830
- Sema3d (sema domain, immunoglobulin domain (Ig), short basic domain, secreted, (semaphorin) 3D): (TS23, RNA in situ) PMID:21267068
- Hoxa13 (homeobox A13): (TS23, RT-PCR) PMID:10210434; (TS23, RNA in situ) PMID:21267068
- Acsl4 (acyl-CoA synthetase long-chain family member 4): (TS23, RNA in situ) PMID:21267068
- Cldn4 (claudin 4): (TS23, RNA in situ) PMID:21267068
- Pou3f3 (POU domain, class 3, transcription factor 3): (TS23, RNA in situ) PMID:21267068
- Scarb1 (scavenger receptor class B, member 1): (TS21, RT-PCR) PMID:15533830; (TS22, RT-PCR) PMID:15533830
- Aqp1 (aquaporin 1): (TS23, RNA in situ) PMID:21267068
- Gdf6 (growth differentiation factor 6): (TS21, RNA in situ) PMID:32737436; (TS22, RNA in situ) PMID:32737436
- Epcam (epithelial cell adhesion molecule): (TS23, RNA in situ) PMID:21267068
- Wif1 (Wnt inhibitory factor 1): (TS22, RNA in situ) PMID:23087175
- Itga3 (integrin alpha 3): (TS23, RNA in situ) PMID:21267068
- Serpine2 (serine (or cysteine) peptidase inhibitor, clade E, member 2): (TS21, RT-PCR) PMID:15533830; (TS22, RT-PCR) PMID:15533830
- Cdh11 (cadherin 11): (TS21, RT-PCR) PMID:15533830; (TS22, RT-PCR) PMID:15533830
- Vnn1 (vanin 1): (TS21, RT-PCR) PMID:15533830; (TS22, RT-PCR) PMID:15533830
- Plekhg3 (pleckstrin homology and RhoGEF domain containing G3): (TS23, RNA in situ) PMID:21267068
- Plac9 (placenta specific 9): (TS23, RNA in situ) PMID:21267068
- Sostdc1 (sclerostin domain containing 1): (TS21, RT-PCR) PMID:15533830; (TS22, RT-PCR) PMID:15533830
- Tbx2 (T-box 2): (TS21, RNA in situ) PMID:22223620
- Fgfr2 (fibroblast growth factor receptor 2): (TS21, RT-PCR) PMID:15533830; (TS22, RT-PCR) PMID:15533830
- Gria4 (glutamate receptor, ionotropic, AMPA4 (alpha 4)): (TS23, RNA in situ) PMID:21267068
- Svep1 (sushi, von Willebrand factor type A, EGF and pentraxin domain containing 1): (TS23, RNA in situ) PMID:21267068
- Mboat1 (membrane bound O-acyltransferase domain containing 1): (TS23, RNA in situ) PMID:21267068
- Fgf9 (fibroblast growth factor 9): (TS22, RT-PCR) PMID:15533830; (TS21, RT-PCR) PMID:15533830
- Gata4 (GATA binding protein 4): (TS21, RT-PCR) PMID:15533830; (TS22, RT-PCR) PMID:15533830
- Adamts19 (ADAM metallopeptidase with thrombospondin type 1 motif 19): (TS21, RT-PCR) PMID:15533830; (TS22, RT-PCR) PMID:15533830
- Ednrb (endothelin receptor type B): (TS23, RNA in situ) PMID:21267068
- Ddit4 (DNA-damage-inducible transcript 4): (TS20, RNA in situ) PMID:22797524
- Sox9 (SRY (sex determining region Y)-box 9): (TS23, immunohistochemistry) PMID:31669249; (TS21, RT-PCR) PMID:15533830; 1 more
- Rgs5 (regulator of G-protein signaling 5): (TS23, RNA in situ) PMID:21267068
- Col4a5 (collagen, type IV, alpha 5): (TS23, RNA in situ) PMID:21267068
- Hsd3b1 (hydroxy-delta-5-steroid dehydrogenase, 3 beta- and steroid delta-isomerase 1): (TS21, RT-PCR) PMID:15533830; (TS22, RT-PCR) PMID:15533830
- Lhx9 (LIM homeobox protein 9): (TS21, RT-PCR) PMID:15533830; (TS22, RT-PCR) PMID:15533830
- Cdh3 (cadherin 3): (TS22, immunohistochemistry) PMID:8955792
- Enpp2 (ectonucleotide pyrophosphatase/phosphodiesterase 2): (TS23, RNA in situ) PMID:21267068
- Defb19 (defensin beta 19): (TS22, RT-PCR) PMID:15533830; (TS21, RT-PCR) PMID:15533830
- Ngfr (nerve growth factor receptor (TNFR superfamily, member 16)): (TS21, RT-PCR) PMID:15533830; (TS22, RT-PCR) PMID:15533830
- Ppip5k2 (diphosphoinositol pentakisphosphate kinase 2): (TS23, RNA in situ) PMID:21267068
- Notum (notum palmitoleoyl-protein carboxylesterase): (TS23, RNA in situ) PMID:21267068
- Qki (quaking, KH domain containing RNA binding): (TS21, RT-PCR) PMID:15533830; (TS22, RT-PCR) PMID:15533830
- Cdh1 (cadherin 1): (TS21, immunohistochemistry) PMID:17467685
- Wt1 (WT1 transcription factor): (TS22, RT-PCR) PMID:15533830; (TS21, RT-PCR) PMID:15533830
- Pax8 (paired box 8): (TS21, immunohistochemistry) PMID:33795229
- Lfng (LFNG O-fucosylpeptide 3-beta-N-acetylglucosaminyltransferase): (TS22, RNA in situ) PMID:18801836; (TS21, RNA in situ) PMID:18801836
- Mycl (Mycl proto-oncogene, bHLH transcription factor): (TS23, RNA in situ)
- Slc22a3 (solute carrier family 22 (organic cation transporter), member 3): (TS23, RNA in situ) PMID:21267068
- Col6a1 (collagen, type VI, alpha 1): (TS20, RNA in situ) PMID:17452023
- Ren1 (renin 1 structural): (TS22, RT-PCR) PMID:15533830; (TS21, RT-PCR) PMID:15533830
- Foxd1 (forkhead box D1): (TS23, RNA in situ) PMID:21267068
- Tcf7 (transcription factor 7, T cell specific): (TS23, RNA in situ)
- Notch3 (notch 3): (TS21, RNA in situ) PMID:18801836
- Nr2f2 (nuclear receptor subfamily 2, group F, member 2): (TS23, RNA in situ) PMID:21267068
- Tns3 (tensin 3): (TS23, RNA in situ) PMID:21267068
- Hoxd8 (homeobox D8): (TS23, RNA in situ) PMID:21267068
- Ap1m2 (adaptor protein complex AP-1, mu 2 subunit): (TS23, RNA in situ) PMID:21267068
- Bmp2 (bone morphogenetic protein 2): (TS21, RT-PCR) PMID:15533830; (TS22, RT-PCR) PMID:15533830
- Gata2 (GATA binding protein 2): (TS21, RT-PCR) PMID:15533830; (TS22, RT-PCR) PMID:15533830
- Efnb1 (ephrin B1): (TS23, RNA in situ) PMID:21267068
- Hook2 (hook microtubule tethering protein 2): (TS23, RNA in situ) PMID:21267068
- Fosl2 (fos-like antigen 2): (TS23, RNA in situ) PMID:21267068
- Prickle1 (prickle planar cell polarity protein 1): (TS23, RNA in situ) PMID:21267068
- Hhip (Hedgehog-interacting protein): (TS21, RT-PCR) PMID:15533830; (TS22, RT-PCR) PMID:15533830
- Col2a1 (collagen, type II, alpha 1): (TS21, RT-PCR) PMID:15533830; (TS22, RT-PCR) PMID:15533830
- Fst (follistatin): (TS21, RT-PCR) PMID:15533830; (TS22, RT-PCR) PMID:15533830
- Krt8 (keratin 8): (TS23, immunohistochemistry) PMID:31300484; (TS23, RNA in situ) PMID:21267068
- Esr1 (estrogen receptor 1 (alpha)): (TS23, immunohistochemistry) PMID:37335379
- Krt18 (keratin 18): (TS23, RNA in situ) PMID:21267068
- Foxd2 (forkhead box D2): (TS23, RNA in situ) PMID:21267068

Further genes annotated to more specific terms (161):
Fbn2, Shh, Calcb, Uchl1, Hoxc11, Smad2, Tet3, Emilin1, Igfbp7, Ndrg2, Niban1, Apobec3, Dnmt3a, Mfap4, Zfy1, Tmem147, P4ha1, Tshz3, Adam12, Spry2, Cthrc1, Hoxb8, Gja1, Mlh1, Cdh4,
Stc1, Meiob, Mbd4, C1qa, Aff3, Ace2, Sparc, Synpo, Mybpc1, Hbb-bh1, Rtn4, Tcn2, Col23a1, Tmem100, Sema5a, Wnt4, Six6, Met, Slc3a1, Entpd5, Usf1, Sox17, Apobec2, Dnmt3b, Lamb1,
Enc1, Col18a1, Pcnt, Lgals1, Smoc2, Kit, Exo1, Gng2, Ddr2, Tet1, Cdkn1a, Col9a1, Inhba, Prickle2, Axin2, Col6a3, Xist, Kif5c, Lbx2, Apcdd1, Gulp1, Rhoa, Hoxa10, Smad3, Slc27a2,
Crip2, Smug1, S1pr3, Dnajc15, Clp1, Psme3, Slc2a3, Igfbp2, Efna1, Tagln, Canx, Npnt, Cltrn, Bacc1, Atp5mc1, Satb1, Pms2, Hs3st3b1, Tdrkh, Fut4, Pmaip1, Myot, Trim37, Fgf15, Ltbp1,
Mki67, Ar, Cd99l2, Psd2, Spdya, Itga9, Trps1, Tgfbr1, C4b, Aldh1a2, Enpep, Col3a1, Nts, Itih5, Kpna2, Tdg, Dlx5, Ide, Csrp1, Itga4, Hoxc10, Slc6a20b, M1ap, Chd2, Egfl6,
Myo15b, Meis1, Cpb2, Zfy2, Cd24a, Rif1, Emid1, Pbx2, Slc9a2, Lama1, Tgfbi, Mrpl52, Lix1l, Mrps23, Ung, Gata3, Pid1, Meg3, Msx2, Nfib, Nphp1, Tet2, Aicda, Kdm1a, Col5a2,
Msh2, Dnmt1, Mbtps1, Egr1, Mbd2, Dag1, Prdm1, Serpina5, Wnt7b, Ofd1, Ackr3
